# regulation of lipid transport

Organism: Homo sapiens
Source: miEAA, miRPathDB GO Biological process mature

microRNAs (11):
hsa-miR-1249-3p hsa-miR-126-3p hsa-miR-138-5p hsa-miR-155-5p hsa-miR-199a-5p hsa-miR-206 hsa-miR-22-3p hsa-miR-27a-5p hsa-miR-34a-3p hsa-miR-451a hsa-miR-625-3p
